SLC13A4 (Homo sapiens): relations recorded in curated interaction databases

SLC13A4 interacts with ACKR2 (IntAct/BioGRID) [PMID 32296183]; AGR2 (BioGRID) [PMID 30575818]; CBLIF (IntAct/BioGRID) [PMID 32296183]; CD79A (IntAct/BioGRID) [PMID 32296183]; CDS1 (IntAct/BioGRID) [PMID 32296183]; CERS4 (IntAct/BioGRID) [PMID 32296183]; DEFB108B (IntAct/BioGRID) [PMID 32296183]; DERL3 (IntAct/BioGRID) [PMID 32296183]; EFNA5 (IntAct/BioGRID) [PMID 32296183]; EOGT (IntAct/BioGRID) [PMID 32296183]; ERMP1 (IntAct/BioGRID) [PMID 32296183]; FCER1G (BioGRID) [PMID 32296183]; GJA5 (IntAct/BioGRID) [PMID 32296183]; GPR152 (IntAct/BioGRID) [PMID 32296183]; GPR61 (IntAct/BioGRID) [PMID 32296183]; IER3 (IntAct/BioGRID) [PMID 32296183]; IGFBP5 (IntAct/BioGRID) [PMID 32296183]; MS4A13 (IntAct/BioGRID) [PMID 32296183]; OPRD1 (IntAct/BioGRID) [PMID 32296183]; OTOP3 (IntAct/BioGRID) [PMID 32296183]; SLC35A4 (IntAct/BioGRID) [PMID 32296183]; SLC35E4 (IntAct/BioGRID) [PMID 32296183]; SLC38A1 (IntAct/BioGRID) [PMID 32296183]; SLC41A1 (IntAct/BioGRID) [PMID 32296183]; TMEM147 (IntAct/BioGRID) [PMID 32296183].
SLC13A4 interacts with TMEM60 (IntAct/BioGRID) [PMID 32296183]; TRARG1 (BioGRID) [PMID 32296183].